lipopolysaccharide receptor complex
Xenopus tropicalis, Gene Ontology annotations

A multiprotein complex that consists of at least three proteins, CD14, TLR4, and MD-2, each of which is glycosylated and which functions as a lipopolysaccharide (LPS) receptor that primes the innate immune response against bacterial pathogens.

Identifier: GO:0046696
Synonyms: LPS receptor complex
Parent terms: is a signaling receptor complex; is a membrane protein complex
Aspect: cellular component
Evidence codes: IBA biological aspect of ancestor

Genes annotated directly (1):
- LOC116409470: part of, IBA
